Organism: Homo sapiens
Source: Probes & Drugs

Targets (13):
- ALDH1A1 (aldehyde dehydrogenase 1 family member A1): biochemical pActivity 4.4
- AMPC: biochemical pActivity 4.75
- HSD17B10 (hydroxysteroid 17-beta dehydrogenase 10): biochemical pActivity 4.6
- HTT (huntingtin): biochemical pActivity 7.5
- KDM4E (lysine demethylase 4E): biochemical pActivity 4.4
- MAPT (microtubule associated protein tau): biochemical pActivity 4.75
- NPC1 (NPC intracellular cholesterol transporter 1): biochemical pActivity 5.45
- PHKA2 (phosphorylase kinase regulatory subunit alpha 2): biochemical pActivity 4.85
- RAB9A (RAB9A, member RAS oncogene family): biochemical pActivity 5.4
- RORC (RAR related orphan receptor C): biochemical pActivity 5.28
- SMN1 (survival of motor neuron 1, telomeric): biochemical pActivity 6.35
- TDP1 (tyrosyl-DNA phosphodiesterase 1): biochemical pActivity 4.75
- TP53 (tumor protein p53): biochemical pActivity 5.25

Compound: PD148569
